Organism: Mus musculus
Source: Enrichr library MGI Mammalian Phenotype Level 4 2024
Set type: genes associated with a phenotype
Resource: http://www.informatics.jax.org/

Genes (14):
Tbx15 Sfrp2 Hoxd11 Gas1 Fbn1 Hoxd12 Bmpr1b Gdf5 Adamts17 Evx2 Shh Ror2 Pth Hoxd13

Set: Short Metacarpal Bones MP:0004634
